Kinase: RAF1 (Raf-1 proto-oncogene, serine/threonine kinase)
Organism: Homo sapiens
Source: KEA3, HIPPIE library
Content: binding partners from HIPPIE

Interacting proteins (241):
ABCB5, ACOX1, ADCY6, AGTR1, AKT1, AR, ARAF, ARNT, ARRB2, BAD, BAG1, BAG2, BCL2, BCL2L1, BCL6, BECN1, BIRC2, BIRC3, BIRC7, BRAF, BRAP, CACYBP, CALU, CASZ1, CBLC,
CCND2, CCT3, CCT8, CD44, CDC25A, CDC25B, CDC37, CDC42, CDK20, CDK4, CDK6, CDKN2B, CDKN2C, CFLAR, CIAO2B, CNKSR1, CNKSR2, COPS5, COPS7A, CPS1, CRKL, CSN3, CSNK1A1, DCAF8, DMPK,
DNAJA1, DYNLL1, DYNLL2, EEF1A1, EEF1E1, EFEMP1, EGF, EGFR, EGLN3, EIF3D, EMD, EPHA2, ERAS, ERBB2, ERBIN, ETS2, FGFR4, FKBPL, FOS, FYCO1, FYN, GLIS2, GNB2, GPRASP2, GRB10,
GRM1, HERC2, HGF, HIPK4, HSP90AA1, HSP90AB1, HSPA4, HSPA5, HSPA8, HSPD1, HUWE1, IL2RB, ILK, INSR, INTS10, IQCB1, IRS4, JAK1, JAK2, KEAP1, KRAS, KRT18, KRT19, KRT8, KSR1,
KSR2, LAS1L, LATS1, LATS2, LCK, LOX, LRPAP1, LTK, MAD2L1, MAP2K1, MAP2K2, MAP2K3, MAP2K5, MAP2K6, MAP3K1, MAP3K5, MAPK1, MAPK3, MAPK6, MAPK7, MAPK8, MAPK8IP3, MET, MLF1, MMS19,
MOV10, MRAS, MRC2, MSH2, MYBPC1, MYC, NCAPG2, NEDD4, NEDD4L, NF1, NF2, NFATC3, NPHP4, NPLOC4, NR3C1, NRAS, NUDCD1, NUDCD3, NUDT14, NUP107, NUPR1, NXF1, OIP5, PACSIN3, PAK1,
PAK2, PAK3, PAK5, PAK6, PAQR3, PBK, PCDH7, PDGFRA, PDGFRB, PDLIM2, PEBP1, PEBP4, PEX5L, PHB1, PHKA2, PICALM, PIN1, PKM, PPP1CC, PPP2CA, PPP2CB, PPP2R1A, PPP2R2B, PPP2R5C, PRKAA1,
PRKACA, PRKAR1A, PRKCA, PRKCD, PRKCE, PRKCG, PRKCH, PRKCZ, PRKG1, PRPF6, PSMD2, PURA, RAF1, RALGDS, RANBP9, RAP1A, RAP2A, RASA1, RASD2, RASSF1, RB1, RBL2, RCAN1, RFXANK, RHEB,
RIPK4, RMDN3, RPGRIP1L, RRAS, RRAS2, RSU1, SCNN1B, SFN, SGK1, SH3KBP1, SHOC2, SINHCAF, SOS1, SPRY2, SPRY4, SRC, SS18L2, STIP1, STK26, STK3, STUB1, SYNPO, TBXA2R, TEAD2, TERT,
TIMM50, TMEM70, TRIM25, TSC22D3, UBE2D2, VAV1, VDAC1, WDR83, XIAP, XPO1, YWHAB, YWHAG, YWHAH, YWHAQ, YWHAZ, YY1
